GO0000800 lateral element
Homo sapiens, miEAA, miRWalk GO mature

microRNAs (12):
- hsa-miR-103a-3p
- hsa-miR-124-3p
- hsa-miR-192-5p
- hsa-miR-193b-3p
- hsa-miR-196a-5p
- hsa-miR-197-3p
- hsa-miR-215-5p
- hsa-miR-23b-3p
- hsa-miR-340-5p
- hsa-miR-615-3p
- hsa-miR-92a-1-5p
- hsa-miR-92a-3p
